Disease: chromosome 16p11.2 deletion syndrome, 220-kb
Species: Danio rerio
Database: Alliance of Genome Resources disease annotations
Description: A chromosomal deletion syndrome that is characterized by developmental delay, mild intellectual disability and autism spectrum disorder and that has material basis in a partial deletion of the short arm of chromosome 16, specifically a deletion of a 220-kb region on chromosome 16p11.2 (chr16:28.73-28.95 Mb) encompassing approximately 9 genes, including the SH2B1 gene.
Identifier: DOID:0060398
Synonyms: chromosome 16p11.2 deletion syndrome; distal 16p11.2 microdeletion syndrome
Parent terms: is a chromosomal deletion syndrome
Evidence codes: IEA electronic annotation

Associated genes (2):
- sh2b1 (SH2B adaptor protein 1): implicated via orthology, IEA based on Lnk (Dme)
- sh2b3 (SH2B adaptor protein 3): implicated via orthology, IEA based on Lnk (Dme)
